Relations of Homo sapiens GEMIN4 in MSigDB transcription factor motif sets, through Pathway Commons

GEMIN4 has its expression controlled by FOXA1; GFI1; MYC; NRF1; PBX1; ZEB1; ZIC1; ZIC3.